Fbxo22
Mus musculus, miEAA, miRTarBase mature

microRNAs (9):
mmu-miR-129-1-3p, mmu-miR-129-2-3p, mmu-miR-1896, mmu-miR-3064-5p, mmu-miR-3085-3p, mmu-miR-3087-3p, mmu-miR-3110-5p, mmu-miR-3470b, mmu-miR-5125
